HEXIM2 (Homo sapiens): relations recorded in curated interaction databases

HEXIM2 interacts with ADAMTSL4 (IntAct/BioGRID) [PMID 32296183]; AHCYL1 (IntAct/BioGRID) [PMID 28514442, 32296183, 33961781]; AHCYL2 (IntAct/BioGRID) [PMID 28514442, 33961781]; AP2M1 (IntAct/BioGRID) [PMID 32296183]; BANP (IntAct/BioGRID) [PMID 28514442, 33961781]; CACNB2 (IntAct/BioGRID) [PMID 32296183]; CCDC33 (BioGRID) [PMID 32296183]; CCNT1 (IntAct/BioGRID/HPRD) [PMID 15994294, 27684187, 28514442, 33961781]; CCNT2 (IntAct/BioGRID) [PMID 28514442, 33961781]; CDK11A (BioGRID) [PMID 36736316]; CDK11B (BioGRID) [PMID 36736316]; CDK5RAP1 (BioGRID) [PMID 33961781]; CDK9 (IntAct/BioGRID/HPRD) [PMID 15713661, 15713662, 17643375, 23455922, 26186194, 27684187 and 4 more]; CFP (IntAct/BioGRID) [PMID 32296183]; CSNK2A1 (IntAct/BioGRID) [PMID 28514442, 33961781]; CSNK2A2 (IntAct/BioGRID) [PMID 28514442, 33961781]; CSNK2B (IntAct/BioGRID) [PMID 28514442, 33961781, 35271311]; CTIF (IntAct/BioGRID) [PMID 32296183]; DBF4B (IntAct/BioGRID) [PMID 32296183]; DDX39A (BioGRID) [PMID 32393512]; EGFL7 (IntAct/BioGRID) [PMID 32296183]; FAM161A (IntAct/BioGRID) [PMID 32296183]; FERD3L (IntAct/BioGRID) [PMID 28514442, 33961781]; GAS8 (IntAct/BioGRID) [PMID 32296183]; GATA1 (IntAct/BioGRID) [PMID 25416956].
HEXIM2 interacts with HAL (IntAct/BioGRID) [PMID 28514442, 33961781]; HEXIM1 (IntAct/BioGRID) [PMID 15713661, 26186194, 28514442, 29845934, 32296183, 33961781]; HNRNPL (BioGRID) [PMID 28611215]; HOXA1 (IntAct/BioGRID) [PMID 32296183]; HSF2BP (IntAct/BioGRID) [PMID 32296183]; ID1 (BioGRID) [PMID 33961781]; IHO1 (IntAct/BioGRID) [PMID 25416956]; KLHL13 (BioGRID) [PMID 33961781]; KLHL9 (BioGRID) [PMID 33961781]; KPNA3 (IntAct/BioGRID) [PMID 32296183]; KPRP (IntAct/BioGRID) [PMID 32296183]; KRTAP13-3 (IntAct/BioGRID) [PMID 32296183]; LARP7 (IntAct/BioGRID) [PMID 18281698, 28514442, 33961781]; LNX1 (IntAct/BioGRID) [PMID 32296183]; MEOX2 (IntAct/BioGRID) [PMID 25416956, 32296183]; MEPCE (IntAct/BioGRID) [PMID 17643375, 28514442, 29845934, 33961781]; MUCL1 (BioGRID) [PMID 33961781]; MYCBP (IntAct/BioGRID) [PMID 28514442, 33961781]; NEUROG3 (BioGRID) [PMID 33961781]; NHLH1 (IntAct/BioGRID) [PMID 35140242]; PICK1 (IntAct/BioGRID) [PMID 32296183]; PIM1 (IntAct/BioGRID) [PMID 25416956]; PIN1 (IntAct/BioGRID) [PMID 25416956, 32296183]; PRDM14 (IntAct/BioGRID) [PMID 21516116, 25416956]; PSMA1 (IntAct/BioGRID) [PMID 32296183].
HEXIM2 interacts with RAF1 (BioGRID) [PMID 36244648]; RIOX2 (IntAct/BioGRID) [PMID 28514442, 33961781]; RN7SK (BioGRID) [PMID 15713661]; RNPS1 (IntAct/BioGRID) [PMID 25416956, 32296183]; SAXO1 (IntAct/BioGRID) [PMID 32296183]; SDCBP (IntAct/BioGRID) [PMID 32296183]; SNRNP70 (BioGRID) [PMID 29802200]; SPRED1 (IntAct/BioGRID) [PMID 32296183]; SPRY1 (IntAct/BioGRID) [PMID 25416956]; SPRY2 (IntAct/BioGRID) [PMID 25416956]; SURF2 (IntAct/BioGRID) [PMID 28514442, 33961781]; TADA3 (IntAct/BioGRID) [PMID 25416956]; TAL1 (IntAct/BioGRID) [PMID 35140242]; TCF12 (IntAct/BioGRID) [PMID 21516116, 25416956, 28514442, 32296183, 33961781]; TCF4 (IntAct/BioGRID) [PMID 25609649, 28514442, 33961781]; TERF1 (IntAct/BioGRID) [PMID 21044950]; TERF2 (IntAct/BioGRID) [PMID 21044950]; TLE5 (IntAct/BioGRID) [PMID 32296183]; TNFAIP1 (IntAct/BioGRID) [PMID 32296183]; TRIM14 (IntAct/BioGRID) [PMID 32296183]; USP9X (IntAct/BioGRID) [PMID 28514442, 33961781]; XPO1 (BioGRID) [PMID 26673895]; YPEL3 (BioGRID) [PMID 32296183]; ZNF250 (BioGRID) [PMID 21516116]; ZNF426 (IntAct/BioGRID) [PMID 32296183].
HEXIM2 interacts with ZNF500 (IntAct/BioGRID) [PMID 32296183]; ZNF558 (IntAct/BioGRID) [PMID 32296183]; ZNF655 (IntAct/BioGRID) [PMID 32296183]; ZNF699 (IntAct/BioGRID) [PMID 32296183]; ZNF789 (IntAct/BioGRID) [PMID 32296183]; ZRANB1 (BioGRID) [PMID 35944360].